# Symphalangism brachydactyly

Organism: Homo sapiens
Source: Enrichr library Rare Diseases AutoRIF ARCHS4 Predictions
Set type: genes associated with a disease
Resource: https://amp.pharm.mssm.edu/geneshot/

Genes (200):
SH3PXD2B, FZD7, MRC2, NID1, PTPRS, AFF4, PHF2, ILF3, LATS2, FSTL1, UBR4, ARHGAP35, SRF, CIC, TPBG, RAD23B, LLGL1, PTK7, PRTG, MXRA8, MFGE8, LAMA2, BCL9, PTPN13, TNKS2,
TMTC1, OBSL1, STRN4, FBXL19, ZNF592, DVL3, EXOC6B, CKAP4, SMO, ADAMTS7, SH3PXD2A, KIF13A, ZBTB12, FBN2, EMILIN1, PCDH18, FAT4, IGF2R, BOC, CARM1, POFUT2, ADAMTS2, SKI, CNOT12, TEAD3,
CDC42BPB, TMEM63B, FBN3, PRRC2B, UBFD1, KIF1C, LRP6, EPHB4, NYNRIN, ADGRL2, ARHGEF40, TRIO, FBLN2, COL14A1, BLTP1, HUWE1, VCAN, ZFYVE9, NDST1, ABL1, ARHGEF17, EPB41L2, KDM4A, NXN, LAMC1,
PLXNB2, COL3A1, PKDCC, RECK, DDX17, ATP8B2, PXDN, LZTS2, NLGN2, CDH11, DDR2, TPM2, NCOR2, SERPINH1, PTPRM, DOCK1, RP11-958N24.1, MPDZ, MEGF8, TSPAN9, SP1, FKBP10, COL5A2, SYNGAP1, NOTCH3,
HDLBP, GPR107, RYK, SH3BP4, EXTL3, KDM3B, HS6ST1, COL6A3, PBX2, SLC12A4, WWC2, FBXL7, SLIT3, RERE, NSD1, TJP1, NID2, PAMR1, TEAD2, SNX18, GAS1, TEAD1, SORBS3, PRRC2A, WDFY3,
ITGB5, GPC4, NEO1, ERF, PLCG1, PCOLCE, ACIN1, DCHS1, LAMB2, GLI3, EFEMP2, EP300, YAP1, GTF3C1, PRRX1, GLI2, ZC3H7B, AFDN, TIMP2, FZD2, DAG1, RAB11FIP5, NFATC4, COL5A1, SASH1,
SDK2, NFE2L1, KDM5C, JCAD, MXRA5, TENM3, PLXNA1, ZBTB47, ASAP3, SEPTIN10, WLS, COL6A1, CACHD1, COL4A5, LGR4, PTPN21, SVIL, MACF1, COLEC12, DBN1, ZCCHC24, SELENON, RCOR2, AMOTL1, FERMT2,
COL1A1, COL12A1, ARHGEF11, SNX33, LRP1, CLIC4, POLR2A, FGFR1, ZCCHC14, TAOK2, VASN, COL16A1, CGNL1, PDGFRB, ADGRA2, GTF2IP4, ZMYM3, RBM15B, MYH10, LAMB1, NOTCH2, SCARF2, GTF2I, KIRREL1, DAB2IP
